Set: SOS1-IT1
Species: Homo sapiens
Database: Enrichr library lncHUB lncRNA Co-Expression
Set type: genes whose expression correlates most with the named gene across public RNA-seq samples
Resource: https://amp.pharm.mssm.edu/lnchub/

Genes (100):
TAS2R3, RASGRP3, ANKRD36, AGO3, ZNF81, ZNF382, HMBOX1, OCLM, ZNF717, SHPRH, SPDYE5, POU5F2, ZNF26, ZNF529, ATAD2B, ZNF782, CLHC1, TAS2R19, EBLN2, SPDYE16, ANKAR, USP45, GPR18, USP34, N4BP2L2,
SPDYE1, VPS13C, TAS2R14, ZBTB37, CD160, GCNT7, TAS2R50, PIAS2, PHIP, ATXN3, SPDYE9, CEP295, NPIPB9, DDHD1, TAS2R4, ANKRD36B, CEP83, TAF1D, NFAT5, ARID1B, TAS2R43, ZNF708, ZNF460, C11orf65, TNRC6B,
ZNF141, RC3H1, NKTR, ZNF506, TRMT13, CIBAR1, ZNF780B, BRWD1, ZNF566, MBD5, TAS2R20, ZNF546, ZNF808, MEMO1, TMEM200C, SMIM8, GPR52, TAS2R46, WDPCP, ZNF518A, ZNF790, FAM186B, UBE3D, TAS2R30, ZNF493,
RBM12B, TYW5, ZNF451, C6orf163, ZNF660, TAS2R31, ZNF891, SCLT1, SOS1, SPDYE8, ZNF121, SPATA31G1, ZNF852, ZNF345, BTBD18, TRDMT1, INO80D, ZNF519, ANKRD61, SETDB2, UBN2, TAS2R13, RTTN, PROX2, SUMO4
